male gamete generation (GO:0048232)
Drosophila melanogaster, FlyEnrichr library GO Biological Process GeneRIF Predicted zscore

Set type: genes predicted for the term from their co-expression with genes already linked to it

Genes (19):
- Sym (Symplekin)
- pav (pavarotti)
- Klp67A (Kinesin-like protein at 67A)
- Nup154 (Nucleoporin 154kD)
- ball (ballchen)
- BubR1 (Bub1-related kinase)
- Klp61F (Kinesin-like protein at 61F)
- cmet (CENP-meta)
- sti (sticky)
- ana1 (anastral spindle 1)
- feo (fascetto)
- Ran (Ran)
- Iswi (Imitation SWI)
- asl (asterless)
- Incenp (Inner centromere protein)
- krimp (krimper)
- emb (embargoed)
- Spc105R (Spc105-related)
- Marcal1 (Marcal1)
